Organism: Homo sapiens
Source: ChEA3, Enrichr query co-occurrence library
Content: the 300 genes that most often appear with the factor in gene lists submitted for enrichment analysis

Co-occurring genes (299):
NCOA3, EGR1, LRIG1, CHD9, LCOR, PXDN, ATM, LPP, DMTF1, WNK1, CHD6, GNPDA1, BBX, DDR2, HHAT, PRKCSH, CFLAR, CDK6, NFAT5, PDPK1, MDM4, AHNAK, BHLHE40, DST, QKI,
TP53INP1, XIAP, POLR1G, MKLN1, SERPINB8, ZBTB38, UTRN, AURKB, ZNF37A, ARHGAP42, BAZ2B, PIGU, RORA, POPDC1, NIPBL, PHC3, DNPEP, FLNB, DICER1, ATXN1, NFIA, SRCAP, HOOK2, SMAD3, ERBIN,
DDIT4, PIK3R1, RNF213, LPAR1, AFF1, PGF, TNRC6B, ZNF83, EFNA2, TRAF3, TGFBR2, PITRM1, VEGFA, FEM1C, SMG1, MACF1, PPFIBP1, EPRS1, HOOK1, HOOK3, NKTR, FOXK1, ENAH, TEAD1, TCF12,
MRTFB, MELTF, TBL1XR1, CHD2, ZFHX3, TBL1X, TRIO, INSL6, DENND4C, ANTXR2, CBX5, FNDC3B, IGF1R, DDX17, ELK4, FGFR1, MED13, KMT2A, GOLIM4, TNRC6A, STAG2, SPAG9, KLHL24, CDC42BPA, INO80D,
ATP2B4, ZMAT3, TTC14, VCAN, IL6ST, SP1, ZKSCAN1, RAPGEF2, TXNIP, PHACTR4, CDKN1A, NIBAN1, CREB5, AKAP13, ITGB1, TRIB1, SLC26A2, ADD3, CTDSP2, KMT2C, RPS6KA3, WSB1, ZNF445, TRPM7, ZFP36L1,
ASAP1, LRATD2, ZNF644, GK5, ZNF148, ABL2, TGFBR3, ETS1, DIP2A, BCL6, PMAIP1, CCND1, PSD3, TACC1, MAML2, MDM2, ZNF678, SLC7A11, ATP11B, NR2C2, APAF1, MYCBP2, MYO10, ST3GAL1, ALCAM,
BMPR2, MGAM, PRNP, ATF7IP, XRN1, ITGB8, ZBTB20, PHF21A, TFDP2, OGT, HIVEP2, TAOK1, SMAD5, CBLB, CD44, NEK7, BCL2L11, TET2, AAK1, SLFN5, ITGA2, GLS2, FRYL, NAV2, VPS13C,
MSI2, TRPS1, ZNF587, PTPN14, DAAM1, CRIM1, TCF7L2, EPHA4, ZYG11B, ERRFI1, PALLD, CPEB4, NEDD4L, MIS18BP1, NFIB, UBN2, REV3L, AFF4, ROCK1, DENND11, DMXL1, DUSP10, HIPK2, ATRX, ZNF655,
ZNF431, ZNF264, SLC39A10, UHMK1, KLF6, PPARA, ZNF780B, KLF7, PDE4DIP, ZNF292, MTUS1, UBXN7, BRWD1, PLPPR3, TRAM2, STK4, POGZ, DBT, SASH1, EGFR, FOS, MBNL2, ACAP2, MYLK, FAM20B,
JUN, ITPRIPL2, BIRC3, MON2, SLC38A2, RUNX2, ZNF107, MBNL1, ANKRD50, ASPH, ABCA1, SRGAP1, PHLDA1, LYST, SMIM29, CREB3L2, MAVS, PRRC2C, BCL2, AKT3, PRDM2, AKAP9, CPEB2, SSH1, SORL1,
JMJD1C, AHR, RREB1, KLF12, POLR1B, APBB2, HIP1, ITPR2, ARID5B, NCOR1, NF1, FBXO32, ZNF397, TMT1A, NR3C1, EEF2K, NCOR2, SERBP1, MLF2, IQGAP1, FAT1, PHIP, PHACTR2, NUFIP2, RHOB,
KCNMA1, KANK1, ZNF33B, ZMYM2, ITGAV, LRIG2, RFX7, DPYSL2, KAT6B, ANKRD28, ARID2, APOL6, FGD4, LNPEP, BIRC6, ZNF33A, ZNF652, ZNF611, ARL4C, SMC2, KNTC1, NIN, GOLGB1, CGGBP1

Transcription factor: ZNF621 (zinc finger protein 621)
